Disease: Intermittent episodes of respiratory insufficiency due to muscle weakness
Species: Homo sapiens
Database: DisGeNET, all sources
UMLS: C3807025
Class: Finding

Score 0.1 to 0.3 (14):
CHAT, CHRNA1, COL13A1, MYH7, MYO9A, SLC18A3, SLC25A1, SNAP25, VAMP1, TTN, SELENON, SLC5A7, SYT2, AGRN
